# Embryonic endoderm(Endo) cell, Embryonic endoderm

Organism: Mus musculus
Source: CellMarker 2.0
Tissue: Embryonic endoderm
Condition: normal

Marker genes (2):
- Foxa2 (forkhead box A2): experiment (PMID 31086336)
- Sox17 (SRY (sex determining region Y)-box 17): experiment (PMID 31086336)

Papers: Molecular recording of mammalian embryogenesis. Nature 2019 (PMID 31086336)
